condensed chromosome outer kinetochore
Homo sapiens, Harmonizome dataset COMPARTMENTS Text-mining Protein Localization Evidence Scores

The region of a condensed chromosome kinetochore most external to centromeric DNA; this outer region mediates kinetochore-microtubule interactions. (Gene Ontology, GO_0000940)

Set type: cellular component
Association: protein-cellular component associations from automated text-mining of biomedical literature
Measurement: association by text-mining

Genes (18):
CENPF, BCAS2, SKA3, SKA1, NUFIP1, CENPE, SKA2, AURKB, KNL1, CKAP5, APTX, PPP1R7, BUB1B, LARGE1, NDC80, BUB1, PLK1, DCTN1
